# IFT20

Organism: Homo sapiens
Source: miEAA, NPInter mature

microRNAs (37):
- hsa-miR-100-3p
- hsa-miR-103a-2-5p
- hsa-miR-1207-3p
- hsa-miR-1255a
- hsa-miR-1255b-5p
- hsa-miR-1257
- hsa-miR-1265
- hsa-miR-1283
- hsa-miR-137-3p
- hsa-miR-146a-3p
- hsa-miR-149-3p
- hsa-miR-183-3p
- hsa-miR-1972
- hsa-miR-3118
- hsa-miR-32-3p
- hsa-miR-361-3p
- hsa-miR-4282
- hsa-miR-495-3p
- hsa-miR-512-3p
- hsa-miR-520d-3p
- hsa-miR-524-3p
- hsa-miR-541-3p
- hsa-miR-548a-3p
- hsa-miR-548c-3p
- hsa-miR-548e-3p
- hsa-miR-548f-3p
- hsa-miR-548g-3p
- hsa-miR-561-3p
- hsa-miR-570-3p
- hsa-miR-579-3p
- hsa-miR-626
- hsa-miR-643
- hsa-miR-7-1-3p
- hsa-miR-7-2-3p
- hsa-miR-892b
- hsa-miR-942-5p
- hsa-miR-98-5p
